Disease: maturity-onset diabetes of the young type 4
Species: Drosophila melanogaster
Database: Alliance of Genome Resources disease annotations
Description: A maturity-onset diabetes of the young that has material basis in mutation in the PDX1 gene on chromosome 13q12.2.
Identifier: DOID:0111103
Synonyms: maturity-onset diabetes of the young 4; maturity-onset diabetes of the young, type IV; MODY4; MODY, type 4
Parent terms: is a maturity-onset diabetes of the young
Evidence codes: IEA electronic annotation

Associated genes (1):
- ind (intermediate neuroblasts defective): implicated via orthology, IEA based on PDX1 (Hsa)
